Organism: Homo sapiens
Source: miEAA, miRTarBase mature

microRNAs (2):
hsa-miR-21-5p hsa-miR-7-5p

microRNA set: WFS1
